Organism: Mus musculus
Source: miEAA, GO Annotations indirect mature

microRNAs (1):
- mmu-miR-124-3p

microRNA set: HIR complex (GO:0000417)
